Kinome_2303
Homo sapiens, DSigDB

Evidence: kinase inhibitor profiling, Roche panel

Targets (1):
- GSK3B (glycogen synthase kinase 3 beta): Ki 7.94328 nM
